Phenotype: thalamus
Species: Danio rerio
Database: ZFIN single-gene phenotypes, by affected structure or process
Description: Multi-tissue structure that is paired, and is situated one on either side of and forming part of the lateral wall of the third ventricle.
Identifier: ZFA:0001215
Synonyms: thalami
Parent terms: is a anatomical entity; is a multi-tissue structure; part of diencephalon
Child terms with annotated genes: ventral thalamus (10); dorsal thalamus (4); zona limitans intrathalamica (5)
Aspect: zebrafish anatomy

Genes whose perturbation gives this phenotype (10):
- lhfpl5b (LHFPL tetraspan subfamily member 5b): (decreased amount) lhfpl5b<vo35/vo35>; unb2Tg ZDB-PUB-220929-12; (decreased amount) lhfpl5b<vo35/vo35> ZDB-PUB-220929-12
- pcdh15a (protocadherin-related 15a): (decreased amount) pcdh15a<th263b/th263b> ZDB-PUB-220929-12
- sat: (degenerate) sat<m465/m465> (AB) ZDB-PUB-970210-18
- cacna1da (calcium voltage-gated channel subunit alpha1 Da): (decreased amount) cacna1da<tc323d/tc323d> ZDB-PUB-220929-12
- fmr1 (fragile X messenger ribonucleoprotein 1): (calcium ion transport into cytosol increased occurrence) fmr1<hu2787/hu2787>; jf7Tg/jf7Tg ZDB-PUB-201002-82
- rb1 (retinoblastoma 1): (increased distribution) rb1<is54/is54> ZDB-PUB-180622-18; (mislocalised) rb1<is54/is54> ZDB-PUB-180622-18
- LOC101883808 (kelch domain-containing protein 1): (decreased amount) WT + MO1-klhdc1 ZDB-PUB-210407-72
- tcf7l2 (transcription factor 7 like 2): (nucleus absent) WT + MO1-tcf7l2 ZDB-PUB-161030-3; (neuron absent) WT + MO1-tcf7l2 ZDB-PUB-161030-3
- tomt (transmembrane O-methyltransferase): (decreased amount) tomt<tk256c/tk256c> ZDB-PUB-220929-12
- sox19b (SRY-box transcription factor 19b): (decreased size) WT + MO6-sox19b ZDB-PUB-191218-2; (decreased size) WT + MO7-sox19b ZDB-PUB-191218-2

Further genes annotated to more specific terms (17):
apc, arxa, axin1, cdnf, cdx1b, fezf2, fgf22, irx1b, manf, nr2f1a, pcdh10b, pth2, rtn4b, smo, vwc2, zic2a, zic2b
